Set: HP_WRIST_DROP
Species: Homo sapiens
Database: MSigDB 2026.2.Hs, Human Phenotype Ontology
Description: Wrist drop. A condition in which the affected individual cannot extend the wrist, which hangs flaccidly. []
Exact source: HP:0031189

Members (8):
- CADM3 (cell adhesion molecule 3)
- ACTA1 (actin alpha 1, skeletal muscle)
- LDB3 (LIM domain binding 3)
- DST (dystonin)
- MORC2 (MORC family CW-type zinc finger 2)
- REEP1 (receptor accessory protein 1)
- NF2 (NF2, moesin-ezrin-radixin like (MERLIN) tumor suppressor)
- PLOD1 (procollagen-lysine,2-oxoglutarate 5-dioxygenase 1)
